Organism: Pseudomonas aeruginosa PAO1
Source: Gene Ontology annotations
Aspect: molecular function
Evidence codes: IBA biological aspect of ancestor; IEA electronic annotation

Genes annotated directly (4):
- ruvC (crossover junction endodeoxyribonuclease RuvC): enables, IEA
- recA (recombinase A): enables, IBA
- PA1675 (hypothetical protein): enables, IBA
- uvrC (excinuclease ABC subunit C): enables, IBA

Further genes annotated to more specific terms (9):
- pilU (twitching motility protein PilU)
- uvrB (excinuclease ABC subunit B)
- nth
- PA0099 (hypothetical protein)
- uvrA (excinuclease ABC subunit A)
- fimT (type 4 fimbrial biogenesis protein FimT)
- crc (catabolite repression control protein)
- PA1865 (Fanconi-associated nuclease)
- mutM (formamidopyrimidine-DNA glycosylase)

GO term: DNA endonuclease activity
Catalysis of the cleavage of ester linkages within deoxyribonucleic acid by creating internal breaks.
Identifier: GO:0004520
Synonyms: endodeoxyribonuclease activity
Parent terms: is a endonuclease activity; is a DNA nuclease activity
Child terms with annotated genes: DNA-(apurinic or apyrimidinic site) endonuclease activity (3); excinuclease ABC activity (3); DNA endonuclease activity, producing 5'-phosphomonoesters (4); DNA endonuclease activity, producing 3'-phosphomonoesters (1); flap endonuclease activity (1)
